Organism: Caenorhabditis elegans
Source: Gene Ontology annotations
Aspect: biological process
Evidence codes: IBA biological aspect of ancestor

Genes annotated directly (1):
- lcmt-1 (Leucine carboxyl methyltransferase 1): involved in, IBA

Further genes annotated to more specific terms (7):
knl-1, bir-1, spdl-1, csc-1, air-2, rod-1, zyg-1

GO term: regulation of mitotic cell cycle spindle assembly checkpoint
Any process that modulates the rate, frequency, or extent of the mitotic cell cycle spindle assembly checkpoint, a cell cycle checkpoint that delays the metaphase/anaphase transition of a mitotic nuclear division until the spindle is correctly assembled and chromosomes are attached to the spindle.
Identifier: GO:0090266
Parent terms: is a regulation of mitotic nuclear division; is a regulation of mitotic sister chromatid separation; is a regulation of mitotic metaphase/anaphase transition; is a regulation of mitotic sister chromatid segregation; is a regulation of mitotic spindle checkpoint
Regulates: regulates mitotic spindle assembly checkpoint signaling
Child terms with annotated genes: positive regulation of mitotic cell cycle spindle assembly checkpoint (6); negative regulation of mitotic spindle assembly checkpoint signaling (1)
